fetal process involved in parturition
Rattus norvegicus, Gene Ontology annotations

A reproductive process occurring in the fetus that results in birth.

Identifier: GO:0060138
Parent terms: is a multicellular organismal reproductive process; part of parturition; part of embryo development ending in birth or egg hatching
Aspect: biological process
Evidence codes: IEP expression pattern; ISO sequence orthology; ISS sequence or structural similarity

Genes annotated directly (3):
- Oxt (oxytocin/neurophysin I prepropeptide): involved in, ISO
- Oxtr (oxytocin receptor): involved in, ISS; ISO
- Tk1 (thymidine kinase 1): involved in, IEP PMID:7208144
